Set: Silver
Species: Homo sapiens
Database: Harmonizome dataset CTD Gene-Chemical Interactions
Description: A copper group element atom that has formula Ag. (Chemical Entities of Biological Interest Ontology, CHEBI_30512)
Link: http://ctdbase.org/detail.go?type=chem&acc=D012834
Set type: chemical
Association: gene-chemical associations by manual literature curation
Measurement: association by literature curation

Genes (37):
ATP7A, BAX, BCL2, CASP3, CCNB1, CCNE1, CDC25C, CDK1, CDKN1A, CP, CXCL8, DRD3, DRD4, FYN, GDNF, HMOX1, HSF1, ICAM1, IFNG, IL1B, IL2RA, IL5, IL6, MAPK1, MAPK14,
MAPK3, NFE2L2, NFKBIA, NOS3, PCNA, PRKCZ, PTK2, SLC31A2, TK1, TNF, TP53, TXNRD1
